rhombomere formation (GO:0021594)
Danio rerio, FishEnrichr library GO Biological Process GeneRIF Predicted zscore

Set type: genes predicted for the term from their co-expression with genes already linked to it

Genes (106):
wee1, sp5l, pes1, ddx39ab, actl6a, ssrp1a, arf1, ybx1, prim1, nog1, hdac1, snai1a, esco2, dkc1, ruvbl2, rac1a, lig3, nolc1, yap1, gpc4, gli2b, smo, sox19a, id1, utp25,
lamb1a, igf2bp1, pcna, pou5f3, cyp2aa9, gspt1l, etv4, prpf8, lama1, panx1a, fzd7a, her1, sae1, smarcc1a, apela, neurog1, chd7, slc43a1a, rarab, olig4, fbl, greb1, akap12b, tbx16, snu13b,
selenoh, nucleolin, fgfr1a, meis3, her8a, myf5, wnt5b, cers2b, carm1, ephb4b, rax, pip5k1aa, sall4, ccnd1, lbr, meox1, metap2b, ror2, hes3, vox, dld, sec31a, sox11b, ezh2, dvl2,
gar1, vangl2, ajuba, slc16a1b, dhfr, prps1a, elavl1a, e2f7, cdx4, alcamb, ctcf, ewsr1a, cyp26a1, cdkn1ca, ddx27, nusap1, eftud2, paics, ncaph, ttk, cad, fgf8a, hes6, hcfc1a, hoxd4a,
smarca4a, foxi1, fgf3, rad21a, frem1b, ube2ib
